# ZK 93423

Organism: Homo sapiens
Source: DSigDB
Evidence: ChEMBL activity

Targets (1):
- MAPT (microtubule associated protein tau): Potency 3981.1 nM
